# Cf2 (Chorion factor 2)

Organism: Drosophila melanogaster
Source: TFLink, small- and large-scale evidence

Targets (1):
- Cp15 (Chorion protein 15)
